Gene list: TG(22:0/22:5(4Z,7Z,10Z,13Z,16Z)/18:4(6Z,9Z,12Z,15Z))
Species: Homo sapiens
Database: Harmonizome dataset HMDB Metabolites of Enzymes
Link: http://www.hmdb.ca/metabolites/HMDB46825
Set type: metabolite
Association: protein-metabolite associations by manual literature curation
Measurement: association by literature curation

Genes (34):
APOA1 APOA4 APOA5 APOB APOC3 APOE CD36 CEL CES1 CETP CPT1A CPT1B CPT2 DGAT1 DGAT2 LIPA LIPC LIPE LIPF LIPG LPL MGLL MOGAT1 MOGAT2 MOGAT3
MTTP P4HB PLB1 PNLIP PNLIPRP1 PNLIPRP2 PNPLA3 PNPLA4 SLC27A1
